Organism: Homo sapiens
Source: Enrichr library DepMap CRISPR GeneDependency CellLines 2023
Set type: genes whose CRISPR knockout reduces the fitness of a cancer cell line
Resource: https://depmap.org/

Genes (288):
ABHD11, ABHD13, ADAT3, AKAP13, AKIRIN1, ALG10B, ANO5, APH1A, API5, ARF1, ARHGAP11A, ARHGAP27, ARHGEF5, ARPC2, ASB6, ATP23, ATP5MK, ATXN2, BANK1, BCDIN3D, BIRC6, BNIP3, BTBD7, C17orf58, C22orf39,
C8orf33, CACNA1G, CACNB3, CASC3, CCDC38, CCDC62, CCDC87, CDC42EP2, CEBPB, CENPF, CEP85, CEPT1, CHCHD10, CHTF18, CKS2, CLCC1, CLK2, CMIP, CNOT9, COG2, COG4, CPAMD8, CROCC, CRYGD, CTBP2,
CTRB2, CUL4B, DGCR6, DNAJA1, DNAJC30, DNM3, DOCK5, DPM2, DROSHA, DUSP8, EFHD2, EGLN1, EIF3L, ELMO2, EMC4, EMILIN1, EPC1, EPC2, EPOP, ERCC6L2, EXOC8, EXTL2, F2R, FAM229A, FANCF,
FANCM, FAR2, FDX1, FERMT2, FGFR1OP2, FIBP, FOXO3, GCN1, GGCX, GIGYF1, GLMN, GLRX3, GOLGA6D, GPX8, GREM2, GSDMB, H1-2, H2AC25, H3C1, H3C11, HAPLN2, HCRT, HEATR5B, HES7, HK2,
HLA-A, HMGN1, HOXA9, HOXB5, HOXB9, HSD17B12, HSF1, IDH3A, IGFLR1, INHBE, INTS10, IRS2, IRX3, ISYNA1, ITGA9, KAT7, KCNJ9, KLF16, KMT2D, KNTC1, KRAS, KRTAP10-9, L3MBTL1, LACTB, LAGE3,
LAMTOR4, LIN9, LLPH, LRRC71, LST1, LTAP1, LTB4R, MAIP1, MEAF6, MED19, MEIOC, METTL17, MEX3A, MFSD11, MRE11, MRPL17, MRPL54, MRPL58, MRPS30, MT1X, MTFP1, MYB, MYO1F, MZT2A, NAA38,
NDE1, NDUFA6, NDUFAF4, NDUFB8, NEK1, NFE2L2, NIPBL, NPB, NPM3, NR3C1, OR2T2, OR4K1, OR4N2, OR6C6, OR7G2, OVCA2, P4HTM, PABIR1, PAGR1, PARL, PCDHGC3, PCM1, PDCD6IP, PDE12, PEX6,
PGBDF, PI4KB, PIK3CA, PIK3R4, PLEKHM1, POLR2M, PPA2, PPARG, PPCS, PPM1J, PPP1R3E, PRRC2A, PTDSS1, PTK2, PTMS, RAB23, RAB4A, RAB6A, RAB7A, RARS2, RBM10, RBM44, RDM1, REV3L, RGP1,
RHOF, RHPN1, RICTOR, RILP, RRP36, RSAD1, RXRA, SCARF2, SCG5, SCNM1, SCYL1, SDF2L1, SEPHS2, SETD5, SETX, SH3BP5L, SHLD2, SLC15A3, SLC25A5, SLC33A1, SLC39A10, SLFNL1, SLIRP, SMIM3, SMIM7,
SNAI2, SNAP29, SOWAHC, SOX15, SOX2, SP1, SPTSSA, SSBP1, STAG2, STAMBP, STAT5A, STRC, SUCLA2, SUZ12, SVBP, TACC3, TADA2A, TAF1D, TANK, TAP1, TBC1D10B, TBX3, TFAP4, TLCD1, TMEM167A,
TNPO1, TOR2A, TOX4, TPRKB, TRIM9, TSC22D2, TUBE1, TUFM, TWF1, UBE2V1, UBE2Z, UBE4B, UBR5, UCK1, UNC50, UQCC1, USF2, UXS1, VPS4A, VWA5B2, WDR48, WNT7A, WWTR1, XAGE3, XKR8,
XRCC1, YAP1, YEATS2, ZBTB7A, ZFC3H1, ZFP36L1, ZFP36L2, ZMYND10, ZNF486, ZNF579, ZNF687, ZNF91, ZRANB2

Gene list: PACADD-188
